SUIT-2
Homo sapiens, Enrichr library DepMap CRISPR GeneDependency CellLines 2023

Set type: genes whose CRISPR knockout reduces the fitness of a cancer cell line
Resource: https://depmap.org/

Genes (361):
ADAT2, ADAT3, ADSS2, AHCYL1, ARHGEF5, ARID2, ARPC2, ARPP19, ATIC, ATP5ME, ATP5MG, ATXN7L3, BAP1, BNIP2, BRAT1, BRMS1, BSN, BTAF1, BTBD7, C17orf58, C9orf78, CA5A, CABP4, CACNB3, CAD,
CARM1, CCDC43, CCDC87, CCNC, CCND3, CDC42EP2, CDC42SE1, CERS2, CFAP410, CHKA, CHTF18, CHTF8, CIAO2A, CIT, CKS2, CLK2, CNIH4, CNN2, CNOT11, CNOT2, CNOT9, CNPY2, COASY, COG4, COG7,
COP1, CRYGD, CSH2, CTAGE9, CTNNB1, CYC1, DAXX, DDA1, DDX1, DET1, DHX35, DHX40, DIPK1A, DLST, DNAJB6, DOCK5, DOLK, DPY30, DRAP1, EAF1, EEF1A1, EEF1D, EGFR, EHMT2, ELMO2,
EMC1, EPOP, EXOC2, FAM50A, FANCM, FASN, FBLIM1, FBXL6, FCGR1A, FLII, FOSL1, FOXL2, FPGS, FSCN1, FURIN, FZD5, GAGE12H, GART, GATA6, GATAD2A, GCSH, GET1, GET4, GGT1, GLRX3,
GLRX5, GLTP, GMNN, GOLGA6B, GPATCH1, H1-2, H2AC25, H2BC26, H3-4, HEMK2, HIGD2A, HNF1B, HNRNPA1, HSF1, HSPA13, ICMT, IDH3A, IGF1R, IMPDH2, INTS14, INTS15, INTS4, IPO5, IRS2, ITGAV,
ITGB5, ITPK1, JUNB, KATNB1, KCTD10, KIAA1143, KIF18B, KIFC1, KLF5, KPNA2, KPNA4, KRAS, KRT8, KRTAP10-1, KRTAP10-9, KRTAP21-1, KRTAP4-3, KRTAP5-1, KRTAP9-6, LAGE3, LCE1F, LCE2C, LCE3A, LCMT1, LEMD2,
LENG8, LIMD2, LIN7C, LLPH, LMO4, LRRC37A2, LSM12, LST1, MAEA, MAFF, MAP1LC3B, MAP3K11, MCMBP, MED13, MED19, MED24, MED7, MESD, METTL15, METTL23, MGAT1, MICOS10, MIMS1, MIOS, MLX,
MMGT1, MPRIP, MT1G, MT1X, MTHFD1, MTMR4, MYBPHL, MYO10, MZT2A, NAF1, NAMPT, NAPRT, NCKAP1, NDE1, NDUFB1, NFAT5, NFE2L3, NFKBIE, NIPBL, NISCH, NME2, NPEPPS, NPM1, NR2C2AP, NXT1,
OLFML3, OR10A7, OR2T2, OR4C46, OR6C6, OR7G2, OR8A1, PAQR6, PC, PCED1B, PCNX3, PEF1, PFAS, PHF12, PIGH, PIK3CA, PLEKHM1, PMM2, PMVK, PNKP, POLE3, POLR1G, POM121, PPCS, PPP1R1A,
PRKAR2A, PRRC2A, PSMG1, PSPC1, PTK2, QRSL1, RAB10, RAB13, RAB7A, RABIF, RANBP1, RASA4, RBM47, RCE1, RELA, RHOA, RHOF, RHPN1, RICTOR, RNASEH2C, RNASEK, RNF123, RPE65, RPL13A, RPL15,
RPL21, RPL23A, RPL35A, RPL36A, RPL6, RPL7L1, RPRD1B, RPS10, RPS2, RPSA, RRAGA, RRN3, RWDD4, SCYL1, SDHB, SEPTIN9, SETDB1, SH3BP5L, SHARPIN, SHOC2, SINHCAF, SIVA1, SLC20A1, SLC25A5, SLC2A1,
SLC33A1, SLC38A2, SLC3A2, SLC7A1, SLC7A5, SLFNL1, SMARCD2, SMG1, SMG8, SMIM3, SNAP29, SNRNP48, SNRPD3, SOWAHC, SPNS1, SPRR1B, SSH2, STAMBP, STK3, STT3A, SUMO2, TADA1, TADA2A, TADA2B, TAF5L,
TAF6L, TBC1D10C, TCF7L2, TDG, THAP5, THRSP, TIPRL, TMX2, TNPO1, TRAF2, TRIM61, TRMT10C, TRMT61A, TSC2, TSC22D2, TSEN34, TSGA10IP, TSLIG3B, TSPYL5, UAP1, UBA5, UBE2H, UBE2J2, UBIAD1, UBR5,
UFC1, UFL1, UFM1, UGP2, UMPS, UNC45A, UNC50, UQCC2, UQCR11, USP17L10, USP18, USP32, UXS1, VMA21, VPS16, VPS26A, VPS29, VPS4A, VTI1B, WARS2, WDR26, WDR36, WDR48, WDR70, WDR73,
YEATS2, YPEL1, YWHAZ, ZBTB12, ZBTB7A, ZDHHC24, ZFC3H1, ZNF322, ZNF593, ZNF98, ZNRD2
